purine ribonucleotide salvage
Drosophila melanogaster, Gene Ontology annotations

Any process which produces a purine ribonucleotide from derivatives of it, without de novo synthesis.

Identifier: GO:0106380
Parent terms: is a purine ribonucleotide biosynthetic process; is a purine nucleotide salvage
Child terms with annotated genes: IMP salvage (1); AMP salvage (5)
Aspect: biological process
Evidence codes: IEA electronic annotation

Genes annotated directly (1):
- AMPdeam (AMP deaminase): involved in, IEA

Further genes annotated to more specific terms (5):
CG13474, Adk3, Aprt, Adk2, Adk1
